# commissural neuron axon guidance

Organism: Canis lupus familiaris
Source: Gene Ontology annotations
Aspect: biological process
Evidence codes: IBA biological aspect of ancestor; IEA electronic annotation

The process in which the migration of an axon growth cone of a commissural neuron is directed to its target in the brain in response to a combination of attractive and repulsive cues.

Genes annotated directly (1):
- SMO (smoothened, frizzled class receptor): involved in, IBA; IEA

Genes annotated directly: involved in, IEA (4):
- EPHB2 (EPH receptor B2)
- NELL2 (neural EGFL like 2)
- GDNF (glial cell derived neurotrophic factor)
- NFIB (nuclear factor I B)

Identifier: GO:0071679
Synonyms: commissural neuron axon pathfinding
Parent terms: is a axon guidance
